normal protein localization to cell tip during vegetative growth
Schizosaccharomyces pombe, PomBase single-locus phenotype annotations

A cell phenotype observed in the vegetative growth phase of the life cycle in which the localization of a protein to the cell tip is normal (i.e. indistinguishable from wild type).

Identifier: FYPO:0001587
Synonyms: normal protein localisation to cell tip during vegetative growth; normal protein localization to cell end during vegetative growth
Parent terms: is a normal protein localization during vegetative growth
Child terms with annotated genes: normal protein localization to cell tip during cellular response to salt stress (4); normal protein localization to cell tip during mitotic interphase (1)

Genes whose perturbation gives this phenotype (43):
- acp2 (F-actin-capping protein beta subunit acp2): acp2delta (deletion, microscopy) PMID:31495586
- alp4 (gamma tubulin complex GCP2 subunit Alp4): alp4-1891 (unknown, Not assayed or wild type, microscopy) PMID:11080156; NLS-alp4-C(566-784) (fusion_or_chimera, Overexpression, microscopy) PMID:16611237
- bgs1 (primary septum and spore wall linear 1,3-beta-glucan synthase catalytic subunit Bgs1): bgs1-191 (amino_acid_mutation, Not assayed or wild type, Western blot assay) PMID:42786154; cps1-12 (unknown, Not assayed or wild type, microscopy) PMID:16421926
- bgs3 (cell wall 1,3-beta-glucan synthase catalytic subunit Bgs3): bgs3-1 (amino_acid_mutation, Not assayed or wild type, microscopy) PMID:42786154
- bgs4 (cell wall and secondary septum 1,6 branched 1,3-beta-glucan synthase catalytic subunit Bgs4): cwg1-1 (unknown, Not assayed or wild type, Western blot assay) PMID:42786154
- btn1 (battenin CLN3 family protein): btn1delta (deletion, microscopy) PMID:18346214
- byr1 (MAP kinase kinase Byr1): byr1delta (deletion, microscopy) PMID:11683500
- cdc10 (DNA-binding transcription factor, MBF transcription factor complex subunit Cdc10): cdc10-129 (amino_acid_mutation, Not assayed or wild type, microscopy) PMID:9405296; cdc10-129 (amino_acid_mutation, Not assayed or wild type, microscopy) PMID:9200612
- cdc15 (F-BAR domain protein Cdc15): cdc15-27D (amino_acid_mutation, Not assayed or wild type, microscopy) PMID:20603077; cdc15-S11D (amino_acid_mutation, Not assayed or wild type, microscopy) PMID:20603077
- cdc25 (protein tyrosine phosphatase Cdc25): cdc25-22 (amino_acid_mutation, Not assayed or wild type, microscopy) PMID:9405296; cdc25-22 (amino_acid_mutation, Not assayed or wild type, microscopy) PMID:9200612
- cdc3 (profilin): cdc3-313 (unknown, Not assayed or wild type, microscopy) PMID:9200612
- cdc8 (tropomyosin): cdc8-382 (unknown, Not assayed or wild type, microscopy) PMID:9200612
- exo70 (exocyst complex subunit Exo70): exo70delta (deletion, microscopy) PMID:22768263
- fic1 (contractile ring-membrane anchor Fic1): fic1-2D (amino_acid_mutation, Not assayed or wild type, microscopy) PMID:32878942; fic1-2A (amino_acid_mutation, Not assayed or wild type, microscopy) PMID:32878942
- for3 (formin For3): for3delta (deletion, microscopy) PMID:25422470; for3delta (deletion, microscopy) PMID:21148300; for3delta (deletion, microscopy) PMID:22768263; 1 more
- gef1 (RhoGEF for Cdc42 (Gef1)): gef1delta (deletion, microscopy) PMID:25837586
- ghs2 (glucosidase): ghs2-2 (amino_acid_mutation, Not assayed or wild type, microscopy) PMID:42786154; ghs2-E419A (amino_acid_mutation, Not assayed or wild type, cell growth assay) PMID:42786154
- its3 (1-phosphatidylinositol-4-phosphate 5-kinase): its3-1 (amino_acid_mutation, Not assayed or wild type, microscopy) PMID:21148300
- kin1 (MARK/PAR-1 kinase Kin1): kin1deltaKA1 (partial_amino_acid_deletion, Not assayed or wild type, microscopy) PMID:29249658; kin1delta (deletion, microscopy) PMID:14596912
- knk1 (AAA family ATPase): knk1delta (deletion, microscopy) PMID:25422470; knk1-D478A,E479A (amino_acid_mutation, Not assayed or wild type, microscopy) PMID:25422470
- mas5 (DNAJ domain-containing protein Mas5): mas5delta (deletion, microscopy) PMID:24146635
- mor2 (morphogenesis protein Mor2): mor2-786 (nucleotide_mutation, Not assayed or wild type, microscopy) PMID:12234926
- mug33 (protein mug33): mug33delta (deletion, microscopy) PMID:21652630
- myo1 (myosin I myo1): myo1delta (deletion, microscopy) PMID:25422470
- myo51 (myosin type V): myo51delta (deletion, microscopy) PMID:23051734
- myo52 (myosin type V): myo52delta-tail (partial_amino_acid_deletion, Not assayed or wild type, microscopy) PMID:23051734; tea2N-CFP-myo52C (fusion_or_chimera, Not assayed or wild type, microscopy) PMID:22768263; myo52delta (deletion, microscopy) PMID:23051734; 1 more
- pal1 (protein Pal1): pal1delta (deletion, microscopy) PMID:29249658
- pfd5 (prefoldin subunit 5): pfd5delta (deletion, microscopy) PMID:11683500
- pom1 (DYRK family cell polarity protein kinase Pom1): pom1-delta305N-term (partial_amino_acid_deletion, Not assayed or wild type, microscopy) PMID:21703453; pom1delta305N (partial_amino_acid_deletion, Not assayed or wild type, microscopy) PMID:24316795; pom1delta (deletion, microscopy) PMID:15936270; 2 more
- pxl1 (paxillin-like protein Pxl1): pxl1delta (deletion, microscopy) PMID:18256290
- rdi1 (Rho GDP dissociation inhibitor Rdi1): rdi1delta (deletion, microscopy) PMID:25837586
- rga2 (putative Rho-type GTPase-activating protein Rga2): rga2deltaGAP (partial_amino_acid_deletion, Not assayed or wild type, microscopy) PMID:18793338; rga2deltaPH (partial_amino_acid_deletion, Not assayed or wild type, microscopy) PMID:18793338; rga2deltaPH&GAP (partial_amino_acid_deletion, Not assayed or wild type, microscopy) PMID:18793338
- rga4 (Rho-type GTPase-activating protein Rga4): rga4delta (deletion, microscopy) PMID:18328707
- rlc1 (myosin II regulatory light chain Rlc1): rlc1delta (deletion, microscopy) PMID:19029336
- scd1 (RhoGEF Scd1): scd1delta (deletion, microscopy) PMID:29930085
- sec3 (exocyst complex subunit Sec3): sec3-2 (amino_acid_mutation, Not assayed or wild type, microscopy) PMID:22768263
- sec8 (exocyst complex subunit Exo4): sec8-1 (partial_amino_acid_deletion, Not assayed or wild type, microscopy) PMID:21148300
- sep1 (DNA-binding forkhead transcription factor Sep1): sep1-1 (unknown, Not assayed or wild type, microscopy) PMID:10491317; sep1delta (deletion, microscopy) PMID:10491317
- shk1 (PAK-like kinase Shk1): orb2-34 (unknown, Not assayed or wild type, microscopy) PMID:9200612
- ssa2 (heat shock protein Ssa2): ssa2delta (deletion, microscopy) PMID:24146635
- tea1 (cell end marker Tea1): tea1delta-100 (partial_amino_acid_deletion, Not assayed or wild type, microscopy) PMID:12034771; tea1- (unknown, Not assayed or wild type, microscopy) PMID:9405296
- tea3 (cell end marker Tea3): tea3delta (deletion, microscopy) PMID:12007420
- tea4 (tip elongation aberrant protein Tea4): tea4+ (wild_type, Knockdown, microscopy) PMID:21703453

Further genes annotated to more specific terms (4):
- nem1 (Nem1-Spo7 phosphatase complex catalytic subunit Nem1)
- pik1 (1-phosphatidylinositol 4-kinase Pik1)
- rad24 (14-3-3 protein Rad24)
- rad25 (14-3-3 protein Rad25)
